Gene list: lcn2
Organism: Homo sapiens
Source: Harmonizome dataset GeneRIF Biological Term Annotations
Set type: biological term
Association: gene-biological term associations from literature-supported statements describing functions of genes
Measurement: association by literature curation
lipocalin 2.  (NCBI Entrez Gene Database, 3934)

Genes (11):
AKR1C3, HAVCR1, HIC1, LCN1, LCN2, MMP9, NFATC2, PLAT, SLC22A17, TNFRSF12A, TNFSF12
